Organism: Homo sapiens
Source: ChEA3 tissue library, lung
Content: genes co-expressed with the factor in samples of this tissue

Co-expressed genes (300):
AKAP8L, CORO7, ZBTB17, TRAPPC10, ARID5A, RALGDS, ARHGEF1, ZBTB48, TSPYL2, RNF166, ELL, ZFP36L2, POLG, RELB, TBC1D10A, RBM14, AC093838.4, CYTH1, BMAL1, PTGER4, BRPF1, E4F1, ZFYVE28, PHF1, AKAP8,
SMAP2, CD6, RASGRP1, TNIP2, CSNK1G2, PRDM1, ACAP1, FAM53B, KLHL21, DEF6, USP36, INPP5D, ARHGAP45, PPP1R16B, KIF21B, CLUHP3, RUNX3, FYN, BRD1, TOMM20P2, SIK3, RORA, YJU2B, BCL2L11, ZNF831,
ZFYVE27, PRKD2, HERPUD2, NFKB2, PIM1, SH2D2A, MSL2, GRK2, ABHD17A, RASSF1, IKZF1, IRF1, DUSP2, STK10, RELT, CD5, PIK3IP1, TSC22D3, IL10RA, RASAL3, SIPA1, RLF, NDEL1, ZNF276, TYK2,
ZNF142, ULK3, HECA, SAFB, RASSF5, ASXL1, TRABD, SNAI3, SYTL3, DENND1C, GTPBP1, TNFRSF1B, PDE7A, GMEB2, ZC3HAV1, TOP3B, PBX4, BTG1, CCDC93, DDX24, DCAF1, TNFAIP3, GFI1, STAT5A, PRKCH,
MED15, ARHGAP9, YY1AP1, CTDP1, TRIM11, ZC3H12A, BRD2, DGKQ, KLF6, TP53BP2, TMC8, IL12RB2, UHRF2, TTC13, LRRC8C, PER1, TGIF2, LAG3, AKNA, ITK, CARMIL2, EBLN2, GMIP, FGD3, TRAF1,
RGS14, FNBP4, PIK3R5, STK11IP, PREX1, MAP4K1, ZNF236, PNRC1, AKAP17A, ZAP70, SLC75A1, ZNF692, CYFIP2, GPR132, ADGRE5, KDM4C, MYO1G, P2RY8, FBXL14, SAFB2, DGKZ, CXCR4, TMC6, PHF8, CLK3,
MBD1, LRCH4, CDAN1, CXXC1, TGFB1, CNOT6L, RHOH, ATXN7, STX16-NPEPL1, SLC9A8, ZC3H3, NUP98, CCDC88C, CD7, TBX21, ARHGAP4, HDAC10, BCL3, XAB2, NLRC5, INPP5E, LPAR2, SFMBT2, NAA80, CLASRP,
PASK, INPP4A, DEDD2, NRF1, SFSWAP, PIM3, TAFAZZIN, ARL4C, CYTIP, PTPN22, QRICH1, PDE4B, ANKZF1, LIMD2, CBLB, GCH1, IL21R, TAP1, SUN2, ARAP2, MATK, PLCL2, SRRT, KMT2E, ZNF800,
KLHDC4, CCDC9, CD3E, CDC14A, TNFSF8, USP21, LIME1, SELPLG, NFKB1, STAT4, DUSP8, IRF4, ITPRIPL1, IL27RA, USP20, JUND, STAT5B, ZXDC, CNNM3, ITPKB, CEP85L, DNAJB1, EDC4, RP11-1094M14.8, FZR1,
FAM193A, PDE4A, ZNF513, EOMES, DUSP10, RNF126, PILRB, MAML1, MAP3K3, BTAF1, UBC, FCHSD1, PIK3R1, IL2RB, RP11-75L1.2, SPATA2L, TRERF1, PSTPIP1, JMJD6, TMEM131L, PHRF1, PDCD1, GABPB1, CRY1, ZNF699,
ELMO2, HSPA1B, MCOLN2, NFATC2, NPIPB3, TJAP1, PARP8, LCK, PPP3CC, FBXO42, MED12, CCSER2, SKAP1, GATA3, ZXDB, JAKMIP1, MYLIP, ATG16L1, TRIM39, CRTAM, BCL11B, ITGAL, STK17A, PLCD1, TBC1D10C,
BORCS5, DUS3L, AC125232.1, LY9, PPP1R15A, ZBTB11, SELENOO, SOCS1, SGSH, RTP5, CRYBG1, REXO1, DIDO1, NCR3, ITGB7, SP140, ITGA4, GAK, DHX38, TRGV10, CAMK4, IL18RAP, IP6K1, PTPRC, PUM1

Transcription factor: ZNF335 (zinc finger protein 335)
